# protein linear deubiquitination

Organism: Homo sapiens
Source: miEAA, miRPathDB GO Biological process mature

microRNAs (3):
hsa-miR-130b-3p, hsa-miR-16-5p, hsa-miR-362-5p
